# Diseases of programmed cell death

Organism: Homo sapiens
Source: Harmonizome dataset Reactome Pathways 2024
Set type: pathway
Association: protein-pathway associations from curated pathways
Measurement: association by literature curation

Genes (75):
- APP (amyloid beta precursor protein)
- BCL2L11 (BCL2 like 11)
- C1QBP (complement C1q binding protein)
- CAPN1 (calpain 1)
- CAPN2 (calpain 2)
- CAPNS1 (calpain small subunit 1)
- CAPNS2 (calpain small subunit 2)
- CASP8 (caspase 8)
- CAST (calpastatin)
- CDC25A (cell division cycle 25A)
- CDC25B (cell division cycle 25B)
- CDC25C (cell division cycle 25C)
- CDK5 (cyclin dependent kinase 5)
- CDK5R1 (cyclin dependent kinase 5 regulatory subunit 1)
- CDKN2A (cyclin dependent kinase inhibitor 2A)
- DNMT1 (DNA methyltransferase 1)
- DNMT3A (DNA methyltransferase 3 alpha)
- DNMT3B (DNA methyltransferase 3 beta)
- EED (embryonic ectoderm development)
- EZH2 (enhancer of zeste 2 polycomb repressive complex 2 subunit)
- FADD (Fas associated via death domain)
- FASLG (Fas ligand)
- FOXO3 (forkhead box O3)
- GNL3 (G protein nucleolar 3)
- GOLGA2 (golgin A2)
- GSDME (gasdermin E)
- H2AB1 (H2A.B variant histone 1)
- H2AC14 (H2A clustered histone 14)
- H2AC18 (H2A clustered histone 18)
- H2AC20 (H2A clustered histone 20)
- H2AC4 (H2A clustered histone 4)
- H2AC6 (H2A clustered histone 6)
- H2AC7 (H2A clustered histone 7)
- H2AJ (H2A.J histone)
- H2AX (H2A.X variant histone)
- H2AZ2 (H2A.Z variant histone 2)
- H2BC1 (H2B clustered histone 1)
- H2BC11 (H2B clustered histone 11)
- H2BC12 (H2B clustered histone 12)
- H2BC12L (H2B clustered histone 12 like)
- H2BC13 (H2B clustered histone 13)
- H2BC14 (H2B clustered histone 14)
- H2BC15 (H2B clustered histone 15)
- H2BC17 (H2B clustered histone 17)
- H2BC21 (H2B clustered histone 21)
- H2BC26 (H2B clustered histone 26)
- H2BC3 (H2B clustered histone 3)
- H2BC4 (H2B clustered histone 4)
- H2BC5 (H2B clustered histone 5)
- H2BC9 (H2B clustered histone 9)
- H3-3A (H3.3 histone A)
- H3C15 (H3 clustered histone 15)
- H3C8 (H3 clustered histone 8)
- H4C1 (H4 clustered histone 1)
- JUN (Jun proto-oncogene, AP-1 transcription factor subunit)
- LMNA (lamin A/C)
- LMNB1 (lamin B1)
- MLKL (mixed lineage kinase domain like pseudokinase)
- POLA1 (DNA polymerase alpha 1, catalytic subunit)
- POLA2 (DNA polymerase alpha 2, accessory subunit)
- PRDX1 (peroxiredoxin 1)
- PRDX2 (peroxiredoxin 2)
- PRIM1 (DNA primase subunit 1)
- PRIM2 (DNA primase subunit 2)
- RBBP4 (RB binding protein 4, chromatin remodeling factor)
- RBBP7 (RB binding protein 7, chromatin remodeling factor)
- RIPK1 (receptor interacting serine/threonine kinase 1)
- RIPK3 (receptor interacting serine/threonine kinase 3)
- RRM1 (ribonucleotide reductase catalytic subunit M1)
- SOD2 (superoxide dismutase 2)
- SUZ12 (SUZ12 polycomb repressive complex 2 subunit)
- TP53 (tumor protein p53)
- TRADD (TNFRSF1A associated via death domain)
- TRAF2 (TNF receptor associated factor 2)
- YWHAE (tyrosine 3-monooxygenase/tryptophan 5-monooxygenase activation protein epsilon)

Link: https://reactome.org/PathwayBrowser/#/R-HSA-9645723
